Organism: Mus musculus
Source: miEAA, miRBase Seed family mature

microRNAs (1):
- mmu-miR-487b-5p

microRNA set: GGUUAUC
